epithelial cell differentiation
Caenorhabditis elegans, Gene Ontology annotations

The process in which a relatively unspecialized cell acquires specialized features of an epithelial cell, any of the cells making up an epithelium.

Identifier: GO:0030855
Parent terms: is a cell differentiation; part of epithelium development
Child terms with annotated genes: epithelial cell development (10); epidermal cell differentiation (8)
Aspect: biological process
Evidence codes: IBA biological aspect of ancestor

Genes annotated directly: involved in, IBA (5):
cdh-1 cdh-8 hmr-1 cdh-5 cdh-12

Further genes annotated to more specific terms (17):
- let-653 (Protein let-653)
- exc-7 (RRM domain-containing protein)
- exc-9 (Cysteine-rich protein 1)
- ztf-6 (Zinc finger protein ztf-6)
- exc-6 (Excretory canal abnormal protein 6)
- mrck-1 (Serine/threonine-protein kinase mrck-1;non-specific serine/threonine protein kinase)
- exc-4 (Chloride intracellular channel exc-4)
- exc-1 (IRG-type G domain-containing protein)
- sma-1 (Spectrin beta chain)
- lin-41 (Protein lin-41)
- ceh-16 (Homeobox protein engrailed-like ceh-16)
- pax-3 (Paired box protein 3 homolog)
- let-4 (Leucine-rich repeat-containing protein let-4)
- elt-1 (GATA-type domain-containing protein;Transcription factor elt-1)
- lin-48 (Transcription factor ovo-like homolog lin-48)
- ref-1 (Regulator of fusion ref-1)
- lin-22 (Helix-loop-helix protein lin-22)
